Spiroplasma citri: curated Gene Ontology annotations
Source: UniProt-GOA
Evidence codes: IDA direct assay; ISS sequence or structural similarity

(S)-2-(5-amino-1-(5-phospho-D-ribosyl)imidazole-4-carboxamido) succinate lyase (fumarate-forming) activity (molecular function, GO:0070626)
- purB (Adenylosuccinate lyase): enables, ISS

N6-(1,2-dicarboxyethyl)AMP AMP-lyase (fumarate-forming) activity (molecular function, GO:0004018)
- purB: enables, ISS

actin binding (molecular function, GO:0003779)
- pgk (Phosphoglycerate kinase): enables, IDA PMID:20118377

symbiont entry into host (biological process, GO:0044409)
- pgk: involved in, IDA in interaction with taxon 643112 PMID:20118377

actin filament (cellular component, GO:0005884)
- pgk: located in, IDA (exists during symbiont entry into host) PMID:20118377

cytoplasm (cellular component, GO:0005737)
- gyrA (DNA gyrase subunit A): located in, ISS
- dnaN (Beta sliding clamp): located in, ISS
